Relations of Homo sapiens VAT1L in curated interaction databases, through Pathway Commons

VAT1L interacts with APP (BioGRID) [PMID 21832049]; C11orf24 (IntAct/BioGRID) [PMID 28514442, 33961781]; CREBBP (BioGRID) [PMID 32238831]; HTT (IntAct) [PMID 32814053]; MAPT (IntAct) [PMID 35063084]; PIBF1 (IntAct/BioGRID) [PMID 28514442, 33961781]; PPP1CA (IntAct) [PMID 25593058]; SERPIND1 (IntAct/BioGRID) [PMID 28514442, 33961781]; SLC9A6 (BioGRID) [PMID 33961781]; ST6GALNAC1 (BioGRID) [PMID 33961781]; TRIM67 (BioGRID) [PMID 36215168]; UBXN2B (IntAct/BioGRID) [PMID 25416956]; UFSP2 (IntAct/BioGRID) [PMID 28514442, 33961781].